Fgf2
Mus musculus, miEAA, miRTarBase mature

microRNAs (2):
- mmu-miR-16-5p
- mmu-miR-15a-5p
